Dystonia (part 1 of 2)
Homo sapiens, Human Phenotype Ontology gene annotations

An abnormally increased muscular tone that causes fixed abnormal postures. There is a slow, intermittent twisting motion that leads to exaggerated turning and posture of the extremities and trunk.

Identifier: HP:0001332
Synonyms: Dystonic movements
Parent terms: is a Abnormality of movement
Child terms with annotated genes: Torsion dystonia (8); Paroxysmal dystonia (20); Limb dystonia (99); Axial dystonia (28); Focal dystonia (159); Generalized dystonia (38); Oculogyric crisis (14); Hemidystonia (4)

Genes with this phenotype in their diseases (455):
- KLHL20: neurodevelopmental disorder with early-onset seizures, facial dysmorphism, and behavioral abnormalities (OMIM:621390, 2/13)
- ATAD3A: Harel-Yoon syndrome (OMIM:617183, 1/8)
- CHASERR: neurodevelopmental disorder with dysmorphic facies, absent speech and ambulation, and brain abnormalities (OMIM:621012, 1/1)
- NUP54: Familial infantile bilateral striatal necrosis (ORPHA:225154, frequent)
- AP4S1: Severe intellectual disability and progressive spastic paraplegia (ORPHA:280763, frequent)
- UBA5 (ubiquitin like modifier activating enzyme 5): developmental and epileptic encephalopathy, 44 (OMIM:617132, 8/8)
- COPB1: Baralle-Macken syndrome (OMIM:619255, 1/6)
- LONP1: Pyruvate dehydrogenase E1-alpha deficiency (ORPHA:79243, occasional)
- TSEN54: pontocerebellar hypoplasia type 2A (OMIM:277470, 31/34)
- AARS1: leukoencephalopathy, hereditary diffuse, with spheroids 2 (OMIM:619661, 1/2)
- VPS37A: hereditary spastic paraplegia 53 (OMIM:614898, 2/9)
- SPTAN1: spastic paraplegia 91, autosomal dominant, with or without cerebellar ataxia (OMIM:620538, 2/28)
- SYNJ1: Young-onset Parkinson disease (ORPHA:2828, occasional); developmental and epileptic encephalopathy, 53 (OMIM:617389, 2/6); Atypical juvenile parkinsonism (ORPHA:391411, very frequent); 1 more
- NDUFS8: mitochondrial complex I deficiency, nuclear type 2 (OMIM:618222, 1/1)
- REPS1: neurodegeneration with brain iron accumulation 7 (OMIM:617916, 1/2)
- PTS: 6-pyruvoyl-tetrahydropterin synthase deficiency (ORPHA:13, occasional); BH4-deficient hyperphenylalaninemia A (OMIM:261640)
- NDUFAF5: mitochondrial complex I deficiency, nuclear type 16 (OMIM:618238, 2/2)
- MARS2 (methionyl-tRNA synthetase 2, mitochondrial): Autosomal recessive spastic ataxia with leukoencephalopathy (ORPHA:314603, frequent); spastic ataxia 3 (OMIM:611390, 15/54)
- LGI1: Early infantile developmental and epileptic encephalopathy (ORPHA:1934, very rare)
- HEPACAM: Megalencephalic leukoencephalopathy with subcortical cysts (ORPHA:2478, occasional)
- POLR3K: leukodystrophy, hypomyelinating, 21 (OMIM:619310, 2/2)
- NADK2: progressive encephalopathy with leukodystrophy due to DECR deficiency (OMIM:616034, 1/1); Progressive encephalopathy with leukodystrophy due to DECR deficiency (ORPHA:431361, frequent)
- CASK: Early infantile developmental and epileptic encephalopathy (ORPHA:1934, very rare); X-linked intellectual disability, Najm type (ORPHA:163937, frequent)
- FA2H: hereditary spastic paraplegia 35 (OMIM:612319, 7/9)
- TBCD (tubulin folding cofactor D): Early-onset progressive diffuse brain atrophy-microcephaly-muscle weakness-optic atrophy syndrome (ORPHA:496641, very rare)
- H4C5 (H4 clustered histone 5): Tessadori-Van Haaften neurodevelopmental syndrome 3 (OMIM:619950, 1/17)
- VPS35: Hereditary late-onset Parkinson disease (ORPHA:411602, occasional)
- DCTN1: Perry syndrome (OMIM:168605, 2/8)
- KICS2: autosomal recessive intellectual developmental disorder 83 (OMIM:621100, 1/4)
- UBTF (upstream binding transcription factor): childhood-onset motor and cognitive regression syndrome with extrapyramidal movement disorder (OMIM:617672, 4/7); Childhood-onset motor and cognitive regression syndrome with extrapyramidal movement disorder (ORPHA:500180, frequent)
- BCAS3: Hengel-Maroofian-Schols syndrome (OMIM:619641, 8/30)
- SPTLC2 (serine palmitoyltransferase long chain base subunit 2): Juvenile amyotrophic lateral sclerosis (ORPHA:300605, frequent)
- KCNA4: microcephaly, cataracts, impaired intellectual development, and dystonia with abnormal striatum (OMIM:618284, 4/4)
- RAB11B: neurodevelopmental disorder with ataxic gait, absent speech, and decreased cortical white matter (OMIM:617807, 2/4)
- MT-ND4: Mitochondrial DNA-associated Leigh syndrome (ORPHA:255210, frequent); Leber hereditary optic neuropathy (OMIM:535000)
- PDHX: pyruvate dehydrogenase E3-binding protein deficiency (OMIM:245349)
- TARDBP: Juvenile amyotrophic lateral sclerosis (ORPHA:300605, frequent)
- TPI1: triosephosphate isomerase deficiency (OMIM:615512)
- FDXR (ferredoxin reductase): multiple mitochondrial dysfunctions syndrome 9B (OMIM:620887, 2/2)
- TSEN34: pontocerebellar hypoplasia type 2C (OMIM:612390)
- ARX: Early infantile developmental and epileptic encephalopathy (ORPHA:1934, very rare); developmental and epileptic encephalopathy, 1 (OMIM:308350)
- ATN1: dentatorubral-pallidoluysian atrophy (OMIM:125370, 3/51)
- NDUFA12: mitochondrial complex I deficiency, nuclear type 23 (OMIM:618244, 1/1)
- RNASET2 (ribonuclease T2): cystic leukoencephalopathy without megalencephaly (OMIM:612951, 1/7)
- TAF1: X-linked intellectual disability-global development delay-facial dysmorphism-sacral caudal remnant syndrome (ORPHA:480907, occasional); intellectual developmental disorder, X-linked, syndromic 33 (OMIM:300966, 2/11)
- EARS2: leukoencephalopathy-thalamus and brainstem anomalies-high lactate syndrome (OMIM:614924)
- CDC40: pontocerebellar hypoplasia, type 15 (OMIM:619302, 2/9)
- UQCRQ: mitochondrial complex III deficiency nuclear type 4 (OMIM:615159, 20/20)
- PLA2G6: PLA2G6-related neurodegeneration, adult-onset (ORPHA:199351, occasional); autosomal recessive Parkinson disease 14 (OMIM:612953, 3/3); neurodegeneration with brain iron accumulation 2B (OMIM:610217); 1 more
- CWF19L1: autosomal recessive spinocerebellar ataxia 17 (OMIM:616127, 1/1); Autosomal recessive cerebellar ataxia due to CWF19L1 deficiency (ORPHA:453521, frequent)
- SLC39A8: SLC39A8-CDG (ORPHA:468699, occasional)
- MED23: intellectual developmental disorder, autosomal recessive 18, with or without epilepsy (OMIM:614249, 1/2)
- HNRNPH1: neurodevelopmental disorder with craniofacial dysmorphism and skeletal defects (OMIM:620083, 2/7)
- TBP: late-onset Parkinson disease (OMIM:168600); spinocerebellar ataxia type 17 (OMIM:607136); Spinocerebellar ataxia type 17 (ORPHA:98759, frequent)
- TNR: neurodevelopmental disorder, nonprogressive, with spasticity and transient opisthotonus (OMIM:619653, 7/13)
- ATXN8OS: late-onset Parkinson disease (OMIM:168600); Spinocerebellar ataxia type 8 (ORPHA:98760, frequent)
- CYP27A1 (cytochrome P450 family 27 subfamily A member 1): Cerebrotendinous xanthomatosis (ORPHA:909, frequent)
- WDR83OS: neurodevelopmental disorder with variable familial hypercholanemia (OMIM:621016, 1/9)
- GNB1: intellectual developmental disorder, autosomal dominant 42 (OMIM:616973, 2/13)
- CTC1 (CST telomere replication complex component 1): cerebroretinal microangiopathy with calcifications and cysts 1 (OMIM:612199)
- VCP: inclusion body myopathy with Paget disease of bone and frontotemporal dementia type 1 (OMIM:167320)
- TTC19: mitochondrial complex III deficiency nuclear type 2 (OMIM:615157, 2/4)
- PCCB (propionyl-CoA carboxylase subunit beta): propionic acidemia (OMIM:606054)
- RHOBTB2: Early infantile developmental and epileptic encephalopathy (ORPHA:1934, very rare); developmental and epileptic encephalopathy, 64 (OMIM:618004, 3/10); Alternating hemiplegia of childhood (ORPHA:2131, frequent)
- SNCA: Young-onset Parkinson disease (ORPHA:2828, occasional); autosomal dominant Parkinson disease 1 (OMIM:168601); Parkinsonian-pyramidal syndrome (ORPHA:171695, frequent); 1 more
- FRMD5: neurodevelopmental disorder with eye movement abnormalities and ataxia (OMIM:620094, 2/8)
- TMEM163: leukodystrophy, hypomyelinating, 25 (OMIM:620243, 1/4)
- SPG11: Juvenile amyotrophic lateral sclerosis (ORPHA:300605, frequent)
- GCH1: GTP cyclohydrolase I deficiency with hyperphenylalaninemia (OMIM:233910, 1/1); dystonia 5 (OMIM:128230, 4/4)
- SAMHD1: Aicardi-Goutières syndrome (ORPHA:51, frequent)
- DALRD3: developmental and epileptic encephalopathy, 86 (OMIM:618910, 2/2)
- SERAC1 (serine active site containing 1): 3-methylglutaconic aciduria with deafness, encephalopathy, and Leigh-like syndrome (OMIM:614739, 14/14); MEGDEL syndrome (ORPHA:352328, very frequent)
- NAA60: Bilateral striopallidodentate calcinosis (ORPHA:1980, occasional); basal ganglia calcification, idiopathic, 9, autosomal recessive (OMIM:620786, 3/10); basal ganglia calcification, idiopathic, 1 (OMIM:213600)
- EPRS1: leukodystrophy, hypomyelinating, 15 (OMIM:617951, 4/4)
- ZNF142: neurodevelopmental disorder with impaired speech and hyperkinetic movements (OMIM:618425, 3/7)
- SH2B1: Proximal 16p11.2 microdeletion syndrome (ORPHA:261197, occasional)
- MPV17: mitochondrial DNA depletion syndrome 6 (hepatocerebral type) (OMIM:256810, 11/13)
- GAMT: Guanidinoacetate methyltransferase deficiency (ORPHA:382, occasional)
- TOR1A: Myoclonus-dystonia syndrome (ORPHA:36899, very frequent); arthrogryposis multiplex congenita 5 (OMIM:618947, 1/1)
- MECP2: Atypical Rett syndrome (ORPHA:3095, frequent); Rett syndrome (ORPHA:778, frequent); Rett syndrome (OMIM:312750); 1 more
- GTPBP2: Jaberi-Elahi syndrome (OMIM:617988, 3/7)
- DMXL2: polyendocrine-polyneuropathy syndrome (OMIM:616113, 3/3); Polyendocrine-polyneuropathy syndrome (ORPHA:453533, frequent); Early infantile developmental and epileptic encephalopathy (ORPHA:1934, very rare)
- MT-TT: late-onset Parkinson disease (OMIM:168600)
- SPTSSA: spastic paraplegia 90A, autosomal dominant (OMIM:620416, 1/2)
- SDHA: mitochondrial complex II deficiency, nuclear type 1 (OMIM:252011)
- KCNQ2 (potassium voltage-gated channel subfamily Q member 2): KCNQ2-related developmental and epileptic encephalopathy (ORPHA:439218, frequent); Self-limited infantile epilepsy (ORPHA:306, frequent); developmental and epileptic encephalopathy, 7 (OMIM:613720, 1/1)
- KARS1: Early-onset progressive leukoencephalopathy-central nervous system calcification-deafness-visual impairment syndrome (ORPHA:3240); DEAFNESS, CONGENITAL, AND ADULT-ONSET PROGRESSIVE LEUKOENCEPHALOPATHY (OMIM:619196, 1/1)
- MT-ND2: Mitochondrial DNA-associated Leigh syndrome (ORPHA:255210, frequent); Leber hereditary optic neuropathy (OMIM:535000)
- SURF1 (SURF1 cytochrome c oxidase assembly factor): Charcot-Marie-Tooth disease type 4K (OMIM:616684)
- APTX: ataxia, early-onset, with oculomotor apraxia and hypoalbuminemia (OMIM:208920, 5/14)
- SLC16A2: Allan-Herndon-Dudley syndrome (ORPHA:59, frequent)
- UCHL1: Young-onset Parkinson disease (ORPHA:2828, occasional)
- STUB1: spinocerebellar ataxia 48 (OMIM:618093, 3/8)
- FBXL4: mitochondrial DNA depletion syndrome 13 (OMIM:615471, occasional)
- SLC25A22: Early infantile developmental and epileptic encephalopathy (ORPHA:1934, very rare)
- ATP13A2: CLN12 disease (ORPHA:314632, frequent); Autosomal recessive spastic paraplegia type 78 (ORPHA:513436, frequent); Juvenile amyotrophic lateral sclerosis (ORPHA:300605, frequent); 1 more
- RNU7-1: Aicardi-Goutieres syndrome 9 (OMIM:619487, 7/16); Aicardi-Goutières syndrome (ORPHA:51, frequent)
- HECW2: neurodevelopmental disorder with hypotonia, seizures, and absent language (OMIM:617268, 1/1)
- TMEM240: spinocerebellar ataxia type 21 (OMIM:607454, 1/5)
- ATPAF2: Isolated ATP synthase deficiency (ORPHA:254913, occasional)
- KDM6B: neurodevelopmental disorder with coarse facies and mild distal skeletal abnormalities (OMIM:618505, 3/53)
- ATP7B (ATPase copper transporting beta): Wilson disease (OMIM:277900); Wilson disease (ORPHA:905, frequent)
- AP3D1: Hermansky-Pudlak syndrome 10 (OMIM:617050, 1/1)
- ATCAY: Cayman type cerebellar ataxia (OMIM:601238, 2/5)
- MMUT: Vitamin B12-unresponsive methylmalonic acidemia type mut- (ORPHA:79312, frequent); Vitamin B12-unresponsive methylmalonic acidemia type mut0 (ORPHA:289916, occasional)
- SLITRK2: intellectual developmental disorder, X-linked 111 (OMIM:301107, 1/8)
- GM2A: GM2 gangliosidosis, AB variant (ORPHA:309246, very frequent); Tay-Sachs disease AB variant (OMIM:272750)
- MT-CYB: Leber hereditary optic neuropathy (OMIM:535000)
- NDUFS3: mitochondrial complex I deficiency, nuclear type 8 (OMIM:618230)
- CTCF: CTCF-related neurodevelopmental disorder (OMIM:615502, 1/45)
- CNTNAP1: congenital hypomyelinating neuropathy 3 (OMIM:618186)
- PURA: PURA-related severe neonatal hypotonia-seizures-encephalopathy syndrome due to a point mutation (ORPHA:438216, occasional)
- FH: Fumaric aciduria (ORPHA:24, occasional)
- ATP5F1A: mitochondrial complex V (ATP synthase) deficiency, nuclear type 4A (OMIM:620358, 1/3); Isolated ATP synthase deficiency (ORPHA:254913, occasional)
- SCN1B: Early infantile developmental and epileptic encephalopathy (ORPHA:1934, very rare)
- SLC13A5: developmental and epileptic encephalopathy, 25 (OMIM:615905, 2/8)
- RRP12: Bilateral striopallidodentate calcinosis (ORPHA:1980, occasional); Idiopathic Basal Ganglia Calcification 11 (OMIM:621452, 2/5)
- C19orf12: neurodegeneration with brain iron accumulation 4 (OMIM:614298)
- BCKDK: branched-chain keto acid dehydrogenase kinase deficiency (OMIM:614923, 2/10)
- GLB1: GM1 gangliosidosis type 3 (OMIM:230650)
- SLC2A3: Huntington disease (ORPHA:399, frequent)
- GPRC5B: megalencephalic leukoencephalopathy with subcortical cysts 3 (OMIM:620447, 1/3); Megalencephalic leukoencephalopathy with subcortical cysts (ORPHA:2478, occasional)
- LRPPRC: congenital lactic acidosis, Saguenay-Lac-Saint-Jean type (OMIM:220111, 1/10)
- ABCD1: CADDS (ORPHA:369942, occasional)
- NAXD (NAD(P)HX dehydratase): NAD(P)HX dehydratase deficiency (ORPHA:555402, occasional); NAD(P)HX dehydratase deficiency (OMIM:618321, 1/6)
- SLC1A3: Alternating hemiplegia of childhood (ORPHA:2131, frequent)
- UGDH: developmental and epileptic encephalopathy, 84 (OMIM:618792, 5/30)
- RPS6KC1: neurodevelopmental disorder with spasticity, thin corpus callosum, and decreased brain white matter (OMIM:621460, 1/1)
- GNAO1: developmental and epileptic encephalopathy, 17 (OMIM:615473, 1/4); Early infantile developmental and epileptic encephalopathy (ORPHA:1934, very rare); neurodevelopmental disorder with involuntary movements (OMIM:617493)
- HPRT1: Lesch-Nyhan syndrome (OMIM:300322); Hypoxanthine guanine phosphoribosyltransferase partial deficiency (ORPHA:79233, frequent)
- VAMP1: Autosomal dominant spastic ataxia type 1 (ORPHA:251282, occasional); spastic ataxia 1 (OMIM:108600)
- SLC18A2: brain dopamine-serotonin vesicular transport disease (OMIM:618049, 1/1); Brain dopamine-serotonin vesicular transport disease (ORPHA:352649, very frequent)
- DLAT: pyruvate dehydrogenase E2 deficiency (OMIM:245348, 1/2)
- CARS1: microcephaly, developmental delay, and brittle hair syndrome (OMIM:618891, 1/4)
- BCAP31 (B cell receptor associated protein 31): CADDS (ORPHA:369942, occasional); severe motor and intellectual disabilities-sensorineural deafness-dystonia syndrome (OMIM:300475, 6/6)
- TGIF1: holoprosencephaly 4 (OMIM:142946, 1/1)
- PIGQ: Early infantile developmental and epileptic encephalopathy (ORPHA:1934, very rare)
- GLE1: lethal arthrogryposis-anterior horn cell disease syndrome (OMIM:611890, very rare)
- ARSA: Metachromatic leukodystrophy, adult form (ORPHA:309271, frequent); Metachromatic leukodystrophy, juvenile form (ORPHA:309263, frequent); metachromatic leukodystrophy, juvenile form (OMIM:250100); 1 more
- ECM1: Lipoid proteinosis (ORPHA:530, frequent)
- TSFM: fatal mitochondrial disease due to combined oxidative phosphorylation defect type 3 (OMIM:610505)
- NBEA: neurodevelopmental disorder with or without early-onset generalized epilepsy (OMIM:619157, 3/24)
- COXFA4: mitochondrial complex IV deficiency, nuclear type 21 (OMIM:619065, 3/4)
- AQP4: megalencephalic leukoencephalopathy with subcortical cysts 4, remitting (OMIM:620448, 1/2); Megalencephalic leukoencephalopathy with subcortical cysts (ORPHA:2478, occasional)
- DRD2: Myoclonus-dystonia syndrome (ORPHA:36899, very frequent)
- RAB32: Parkinson disease 26, autosomal dominant, susceptibility to (OMIM:620923, 2/2)
- SYNE1: Juvenile amyotrophic lateral sclerosis (ORPHA:300605, frequent)
- ALG2: congenital disorder of glycosylation, type Ii (OMIM:607906, 1/3)
- OCLN: pseudo-TORCH syndrome 1 (OMIM:251290, 2/5)
- AARS2: leukoencephalopathy, progressive, with ovarian failure (OMIM:615889, 2/6)
- DLD: pyruvate dehydrogenase E3 deficiency (OMIM:246900, 1/1)
- DEGS1: leukodystrophy, hypomyelinating, 18 (OMIM:618404)
- B4GALNT1: hereditary spastic paraplegia 26 (OMIM:609195, 4/18); Autosomal recessive spastic paraplegia type 26 (ORPHA:101006, occasional)
- SETX: Spinocerebellar ataxia with axonal neuropathy type 2 (ORPHA:64753, occasional); spinocerebellar ataxia, autosomal recessive, with axonal neuropathy 2 (OMIM:606002, 5/18)
- PCDH12: diencephalic-mesencephalic junction dysplasia syndrome 1 (OMIM:251280, 3/3)
- SYT1: infantile hypotonia-oculomotor anomalies-hyperkinetic movements-developmental delay syndrome (OMIM:618218, 3/11); Infantile hypotonia-oculomotor anomalies-hyperkinetic movements-developmental delay syndrome (ORPHA:522077, occasional)
- PARK7: Young-onset Parkinson disease (ORPHA:2828, occasional)
- NGLY1: Alacrimia-choreoathetosis-liver dysfunction syndrome (ORPHA:404454, occasional)
- NUP62: Familial infantile bilateral striatal necrosis (ORPHA:225154, frequent); familial infantile bilateral striatal necrosis (OMIM:271930)
- CACNA1B: neurodevelopmental disorder with seizures and nonepileptic hyperkinetic movements (OMIM:618497, 5/6)
- CHMP2B: frontotemporal dementia and/or amyotrophic lateral sclerosis 7 (OMIM:600795)
- MT-ATP6: Mitochondrial DNA-associated Leigh syndrome (ORPHA:255210, frequent); Leber hereditary optic neuropathy (OMIM:535000); Familial infantile bilateral striatal necrosis (ORPHA:225154, frequent); 1 more
- MT-TK: Mitochondrial DNA-associated Leigh syndrome (ORPHA:255210, frequent)
- ATP5PO: mitochondrial complex V (ATP synthase) deficiency, nuclear type 7 (OMIM:620359, 1/1); Isolated ATP synthase deficiency (ORPHA:254913, occasional)
- SDHB: mitochondrial complex 2 deficiency, nuclear type 4 (OMIM:619224, 2/5)
- GABBR2: Atypical Rett syndrome (ORPHA:3095, frequent); neurodevelopmental disorder with poor language and loss of hand skills (OMIM:617903)
- WDR45: Beta-propeller protein-associated neurodegeneration (ORPHA:329284, frequent); neurodegeneration with brain iron accumulation 5 (OMIM:300894, 5/5)
- FTH1: neurodegeneration with brain iron accumulation 9 (OMIM:620669, 2/5)
- WARS2: parkinsonism-dystonia 3, childhood-onset (OMIM:619738, 8/8); Infantile dystonia-parkinsonism (ORPHA:238455, very frequent); neurodevelopmental disorder, mitochondrial, with abnormal movements and lactic acidosis, with or without seizures (OMIM:617710)
- MT-TW: Mitochondrial DNA-associated Leigh syndrome (ORPHA:255210, frequent)
- MCOLN1: mucolipidosis type IV (OMIM:252650)
- VPS13C (vacuolar protein sorting 13 homolog C): Young-onset Parkinson disease (ORPHA:2828, occasional)
- ATP1A3: cerebellar ataxia-areflexia-pes cavus-optic atrophy-sensorineural hearing loss syndrome (OMIM:601338, 1/10); alternating hemiplegia of childhood 2 (OMIM:614820); dystonia 12 (OMIM:128235); 2 more
- UPB1: beta-ureidopropionase deficiency (OMIM:613161, 1/4)
- PDGFRB: Bilateral striopallidodentate calcinosis (ORPHA:1980, occasional); basal ganglia calcification, idiopathic, 1 (OMIM:213600)
- KCNMA1: Liang-Wang syndrome (OMIM:618729, 1/8)
- NDUFAF4: mitochondrial complex I deficiency, nuclear type 15 (OMIM:618237, 5/5)
- TRMT2B: Juvenile amyotrophic lateral sclerosis (ORPHA:300605, frequent)
- XPR1: Bilateral striopallidodentate calcinosis (ORPHA:1980, occasional); basal ganglia calcification, idiopathic, 1 (OMIM:213600)
- PNKP: Ataxia-oculomotor apraxia type 4 (ORPHA:459033, frequent); ataxia - oculomotor apraxia type 4 (OMIM:616267, 8/11); Early infantile developmental and epileptic encephalopathy (ORPHA:1934, very rare)
- SIGMAR1: Juvenile amyotrophic lateral sclerosis (ORPHA:300605, frequent)
- DNAJC13: Hereditary late-onset Parkinson disease (ORPHA:411602, occasional)
- TMEM67: COACH syndrome 1 (OMIM:216360, 2/12)
- ESAM: neurodevelopmental disorder with intracranial hemorrhage, seizures, and spasticity (OMIM:620371, 1/1)
- ACSF3: Combined malonic and methylmalonic acidemia (ORPHA:289504, occasional)
- AP4B1: hereditary spastic paraplegia 47 (OMIM:614066); Severe intellectual disability and progressive spastic paraplegia (ORPHA:280763, frequent)
- NTNG1: Atypical Rett syndrome (ORPHA:3095, frequent)
- ALS2: amyotrophic lateral sclerosis type 2, juvenile (OMIM:205100, 1/3); Juvenile amyotrophic lateral sclerosis (ORPHA:300605, frequent)
- PODXL (podocalyxin like): Young-onset Parkinson disease (ORPHA:2828, occasional); Atypical juvenile parkinsonism (ORPHA:391411, very frequent)
- SIK1: Early infantile developmental and epileptic encephalopathy (ORPHA:1934, very rare)
- ARV1: developmental and epileptic encephalopathy, 38 (OMIM:617020, 1/1)
- GRM7 (glutamate metabotropic receptor 7): Early infantile developmental and epileptic encephalopathy (ORPHA:1934, very rare)
- SPTLC1: Juvenile amyotrophic lateral sclerosis (ORPHA:300605, frequent)
- JAM2: Bilateral striopallidodentate calcinosis (ORPHA:1980, occasional); basal ganglia calcification, idiopathic, 1 (OMIM:213600)
- SHQ1: dystonia 35, childhood-onset (OMIM:619921, 2/2); neurodevelopmental disorder with dystonia and seizures (OMIM:619922, 2/2)
- LRRK2: Young-onset Parkinson disease (ORPHA:2828, occasional); Hereditary late-onset Parkinson disease (ORPHA:411602, occasional)
- XK: XK-related neurodegenerative disease (OMIM:300842, 5/13)
- TSEN2 (tRNA splicing endonuclease subunit 2): pontocerebellar hypoplasia type 2B (OMIM:612389, 3/4)
- MICU1: Proximal myopathy with extrapyramidal signs (ORPHA:401768, frequent); proximal myopathy with extrapyramidal signs (OMIM:615673, 13/28)
- ZC4H2: Wieacker-Wolff syndrome (OMIM:314580)
- NDUFS7: mitochondrial complex I deficiency, nuclear type 3 (OMIM:618224)
- HIVEP2: intellectual developmental disorder, autosomal dominant 43 (OMIM:616977, 3/9)
- ALDH6A1: methylmalonate semialdehyde dehydrogenase deficiency (OMIM:614105, 1/1)
- SCN8A: Self-limited infantile epilepsy (ORPHA:306, frequent)
- SLC6A8: creatine transporter deficiency (OMIM:300352); X-linked creatine transporter deficiency (ORPHA:52503, frequent)
- SGCE (sarcoglycan epsilon): Myoclonus-dystonia syndrome (ORPHA:36899, very frequent)
- MTO1: mitochondrial hypertrophic cardiomyopathy with lactic acidosis due to MTO1 deficiency (OMIM:614702, occasional)
- NKX6-2: spastic ataxia 8, autosomal recessive, with hypomyelinating leukodystrophy (OMIM:617560, 2/2); NKX6-2-related autosomal recessive hypomyelinating leukodystrophy (ORPHA:527497, frequent)
- PLEKHG2: leukodystrophy and acquired microcephaly with or without dystonia; (OMIM:616763, 3/5)
- MED27: neurodevelopmental disorder with spasticity, cataracts, and cerebellar hypoplasia (OMIM:619286, 13/15)
- DLG5: Yuksel-Vogel-Bauer syndrome (OMIM:620703, 1/1)
- FTL: Neuroferritinopathy (ORPHA:157846, very frequent); neuroferritinopathy (OMIM:606159, 32/38)
- ATP5F1D: Isolated ATP synthase deficiency (ORPHA:254913, occasional)
- LRRC7: autosomal dominant intellectual developmental disorder 77 (OMIM:621415, 1/1)
- TIMM8A (translocase of inner mitochondrial membrane 8A): Mohr-Tranebjaerg syndrome (ORPHA:52368, frequent); deafness dystonia syndrome (OMIM:304700, 1/1)
- ATG7: spinocerebellar ataxia, autosomal recessive 31 (OMIM:619422, 1/12)
- CACNA1A: episodic ataxia type 2 (OMIM:108500); Familial paroxysmal ataxia (ORPHA:97, frequent); Alternating hemiplegia of childhood (ORPHA:2131, frequent); 1 more
- TRIM8: Early infantile developmental and epileptic encephalopathy (ORPHA:1934, very rare)
- TTPA: Ataxia with vitamin E deficiency (ORPHA:96, occasional); familial isolated deficiency of vitamin E (OMIM:277460, 1/1)
- ITPR1: spinocerebellar ataxia type 29 (OMIM:117360, 3/3)
- DHX30: neurodevelopmental disorder with severe motor impairment and absent language (OMIM:617804, 2/12)
- ACADS: Short chain acyl-CoA dehydrogenase deficiency (ORPHA:26792, occasional)
- GFM2: combined oxidative phosphorylation deficiency 39 (OMIM:618397)
- MT-ND3: Mitochondrial DNA-associated Leigh syndrome (ORPHA:255210, frequent)
- IARS2: Leigh syndrome (ORPHA:506, occasional)
- KCNQ3: Self-limited infantile epilepsy (ORPHA:306, frequent)
- HSD17B10: HSD10 disease, infantile type (ORPHA:391428, occasional)
- ERLIN1: Juvenile amyotrophic lateral sclerosis (ORPHA:300605, frequent)
- ACOX1: peroxisomal acyl-CoA oxidase deficiency (OMIM:264470)
- VAC14: striatonigral degeneration, childhood-onset (OMIM:617054, 2/2)
- TTBK2: Spinocerebellar ataxia type 11 (ORPHA:98767, very rare)
- TMEM151A: episodic kinesigenic dyskinesia 3 (OMIM:620245, 17/21)
- CARS2: combined oxidative phosphorylation defect type 27 (OMIM:616672, 2/2)
- MDH2: developmental and epileptic encephalopathy, 51 (OMIM:617339, 2/3)
- TRIT1: combined oxidative phosphorylation deficiency 35 (OMIM:617873)
- NIT1: brain small vessel disease 4 (OMIM:621313, 3/6)
- SLC25A42 (solute carrier family 25 member 42): metabolic crises, recurrent, with variable encephalomyopathic features and neurologic regression (OMIM:618416)
- COASY: neurodegeneration with brain iron accumulation 6 (OMIM:615643, 2/2)
- PGBD5: neurodevelopmental disorder with seizures, hypotonia, and variable spasticity (OMIM:621482, 2/9)
- TREX1: Aicardi-Goutieres syndrome 1 (OMIM:225750, 1/1); Aicardi-Goutières syndrome (ORPHA:51, frequent)
- VPS13D: autosomal recessive cerebellar ataxia-saccadic intrusion syndrome (OMIM:607317)
- SUCLG1: Fatal infantile lactic acidosis with methylmalonic aciduria (ORPHA:17, occasional)
